microRNA set: pattern specification process (GO:0007389)
Species: Mus musculus
Database: miEAA, GO Annotations indirect mature

microRNAs (135):
- mmu-let-7a-5p
- mmu-let-7b-5p
- mmu-let-7c-5p
- mmu-let-7d-5p
- mmu-let-7e-5p
- mmu-let-7f-5p
- mmu-let-7g-5p
- mmu-let-7i-5p
- mmu-miR-10a-5p
- mmu-miR-10b-5p
- mmu-miR-1191a
- mmu-miR-1192
- mmu-miR-1195
- mmu-miR-1199-5p
- mmu-miR-122-5p
- mmu-miR-124-3p
- mmu-miR-125b-5p
- mmu-miR-1264-3p
- mmu-miR-126a-5p
- mmu-miR-128-3p
- mmu-miR-129-5p
- mmu-miR-140-3p
- mmu-miR-141-3p
- mmu-miR-143-5p
- mmu-miR-146a-5p
- mmu-miR-149-5p
- mmu-miR-153-3p
- mmu-miR-15a-5p
- mmu-miR-17-5p
- mmu-miR-181a-5p
- mmu-miR-182-5p
- mmu-miR-1894-5p
- mmu-miR-18a-5p
- mmu-miR-18b-5p
- mmu-miR-190a-5p
- mmu-miR-1912-3p
- mmu-miR-1948-3p
- mmu-miR-1953
- mmu-miR-1961
- mmu-miR-19b-3p
- mmu-miR-1a-3p
- mmu-miR-200a-3p
- mmu-miR-200b-3p
- mmu-miR-200c-3p
- mmu-miR-202-3p
- mmu-miR-203-3p
- mmu-miR-208a-3p
- mmu-miR-208b-3p
- mmu-miR-20a-5p
- mmu-miR-210-3p
- mmu-miR-223-3p
- mmu-miR-23b-3p
- mmu-miR-26a-5p
- mmu-miR-27a-3p
- mmu-miR-298-5p
- mmu-miR-3057-3p
- mmu-miR-3061-3p
- mmu-miR-3062-5p
- mmu-miR-3065-5p
- mmu-miR-3082-5p
- mmu-miR-3089-5p
- mmu-miR-3090-3p
- mmu-miR-30e-5p
- mmu-miR-3100-5p
- mmu-miR-324-3p
- mmu-miR-324-5p
- mmu-miR-326-3p
- mmu-miR-329-3p
- mmu-miR-330-5p
- mmu-miR-335-3p
- mmu-miR-340-5p
- mmu-miR-344d-3p
- mmu-miR-344e-3p
- mmu-miR-3473c
- mmu-miR-34b-3p
- mmu-miR-362-3p
- mmu-miR-362-5p
- mmu-miR-374c-5p
- mmu-miR-384-3p
- mmu-miR-3963
- mmu-miR-3971
- mmu-miR-409-3p
- mmu-miR-410-3p
- mmu-miR-425-5p
- mmu-miR-429-3p
- mmu-miR-448-3p
- mmu-miR-450b-3p
- mmu-miR-466b-3p
- mmu-miR-466c-3p
- mmu-miR-466d-5p
- mmu-miR-466f-3p
- mmu-miR-466h-5p
- mmu-miR-466i-3p
- mmu-miR-466i-5p
- mmu-miR-466j
- mmu-miR-466k
- mmu-miR-466l-5p
- mmu-miR-466m-5p
- mmu-miR-466n-5p
- mmu-miR-466p-3p
- mmu-miR-466q
- mmu-miR-467f
- mmu-miR-495-3p
- mmu-miR-497b
- mmu-miR-499-5p
- mmu-miR-503-5p
- mmu-miR-5101
- mmu-miR-5110
- mmu-miR-5113
- mmu-miR-592-5p
- mmu-miR-665-3p
- mmu-miR-669a-3-3p
- mmu-miR-669a-3p
- mmu-miR-669b-5p
- mmu-miR-669c-3p
- mmu-miR-669i
- mmu-miR-669j
- mmu-miR-669m-5p
- mmu-miR-669n
- mmu-miR-669o-3p
- mmu-miR-687
- mmu-miR-690
- mmu-miR-692
- mmu-miR-693-3p
- mmu-miR-694
- mmu-miR-706
- mmu-miR-758-3p
- mmu-miR-760-5p
- mmu-miR-7b-5p
- mmu-miR-804
- mmu-miR-875-5p
- mmu-miR-883b-5p
- mmu-miR-9-5p
- mmu-miR-92a-3p
- mmu-miR-98-5p
